Infantile-Onset Multisystem Neurologic, Endocrine, and Pancreatic Disease 2
Rattus norvegicus, Rat Genome Database disease ontology annotations

An autosomal recessive multisystemic disorder characterized by cholestatic hepatitis, poor feeding associated with poor overall growth, and hypoglycemia apparent from infancy. Caused by homozygous or compound heterozygous mutation in the YARS1 gene on chromosome 1p35. (OMIM)

Identifier: DOID:9000988
Synonyms: IMNEPD2
Parent terms: is a Infantile-Onset Multisystem Neurologic, Endocrine, and Pancreatic Disease
Evidence codes: ISO sequence orthology

Genes annotated directly (1):
- Yars1 (tyrosyl-tRNA synthetase 1): ISO from OMIM; ISO from ClinVar PMID:25741868
